Curated Gene Ontology annotations of one organism
Evidence codes: EXP inferred from experiment

acetyl-CoA hydrolase activity (molecular function, GO:0003986)
- EAT1 (Ethanol acetyltransferase 1): enables, EXP PMID:28356220

Organism: Hansenula anomala
